resistance to chemicals: increased (amiodarone)
Saccharomyces cerevisiae S288C, Saccharomyces Genome Database phenotype annotations

Parent terms: is a resistance to chemicals: increased

Genes whose perturbation gives this phenotype (1):
- YSP2 (Ysp2p): null, classical genetics PMID:16962064
